GO term: platelet aggregation
Species: Bos taurus
Database: Gene Ontology annotations
Description: The adhesion of one platelet to one or more other platelets via adhesion molecules.
Identifier: GO:0070527
Synonyms: blood platelet aggregation
Parent terms: is a homotypic cell-cell adhesion; part of platelet activation
Aspect: biological process
Evidence codes: IBA biological aspect of ancestor; IEA electronic annotation; ISS sequence or structural similarity

Genes annotated directly (6):
- ENTPD1 (ectonucleoside triphosphate diphosphohydrolase 1): involved in, ISS
- FERMT3 (FERM domain containing kindlin 3): involved in, ISS; IBA
- FGG (fibrinogen gamma chain): involved in, IBA; IEA
- PPIA (peptidylprolyl isomerase A): involved in, ISS
- SLC6A4 (solute carrier family 6 member 4): involved in, ISS; IEA
- TYRO3 (TYRO3 protein tyrosine kinase): involved in, IBA; IEA

Genes annotated directly: involved in, IEA (4):
GATA1, TUBB1, PLEK, STXBP3

Genes annotated directly: involved in, IBA (4):
FGA FGB ITGB3 UBASH3B
